GO term: uridine metabolic process
Species: Rattus norvegicus
Database: Gene Ontology annotations
Description: The chemical reactions and pathways involving uridine, uracil riboside, a ribonucleoside very widely distributed but occurring almost entirely as phosphoric esters in ribonucleotides and ribonucleic acids.
Identifier: GO:0046108
Synonyms: uridine metabolism
Parent terms: is a pyrimidine ribonucleoside metabolic process
Child terms with annotated genes: uridine catabolic process (2); uridine biosynthetic process (1)
Aspect: biological process
Evidence codes: ISO sequence orthology

Genes annotated directly (1):
- Upp1 (uridine phosphorylase 1): acts upstream of or within, ISO

Further genes annotated to more specific terms (2):
- Cda (cytidine deaminase)
- Upp2 (uridine phosphorylase 2)
